Organism: Homo sapiens
Source: Enrichr library Virus-Host PPI P-HIPSTer 2020
Set type: human proteins that interact, or are predicted to interact, with a virus or viral protein
Resource: http://phipster.org/

Genes (13):
- BAG3 (BAG cochaperone 3)
- GRB2 (growth factor receptor bound protein 2)
- FN1 (fibronectin 1)
- TRGV3 (T cell receptor gamma variable 3)
- CD4 (CD4 molecule)
- B2M (beta-2-microglobulin)
- CTLA4 (cytotoxic T-lymphocyte associated protein 4)
- CD244 (CD244 molecule)
- ITGA4 (integrin subunit alpha 4)
- GPA33 (glycoprotein A33)
- VCAM1 (vascular cell adhesion molecule 1)
- CD8A (CD8 subunit alpha)
- MPZL3 (myelin protein zero like 3)

Set: Influenza A virus (A/goose/Guangdong/1/1996(H5N1)) neuraminidase (gene: NA)
